GO term: polyamine biosynthetic process
Species: Schizosaccharomyces pombe
Database: Gene Ontology annotations
Description: The chemical reactions and pathways resulting in the formation of polyamines, any organic compound containing two or more amino groups.
Identifier: GO:0006596
Synonyms: polyamine anabolism; polyamine biosynthesis; polyamine formation; polyamine synthesis
Parent terms: is a polyamine metabolic process; is a biogenic amine biosynthetic process
Child terms with annotated genes: spermine biosynthetic process (2); spermidine biosynthetic process (2); putrescine biosynthetic process (3)
Aspect: biological process
Evidence codes: IEA electronic annotation

Genes annotated directly (2):
- spe1 (ornithine decarboxylase Spe1): involved in, IEA
- srm1 (spermidine synthase): involved in, IEA

Further genes annotated to more specific terms (3):
spe2, SPOM_SPAC11D3.09, SPOM_SPAPB24D3.03
